Organism: Homo sapiens
Source: Orphanet rare diseases and associated genes

Associated genes (2):
- ABCC9 (ATP binding cassette subfamily C member 9): disease-causing germline mutation(s), PMID:22608503 PMID:22610116
- KCNJ8 (potassium inwardly rectifying channel subfamily J member 8): disease-causing germline mutation(s), PMID:24700710 PMID:24176758

Disease: Cantú syndrome
Cantu syndrome is a rare disorder characterized by congenital hypertrichosis, osteochondrodysplasia, cardiomegaly, and dysmorphism.
Identifier: ORPHA:1517
Parent terms: is a Dysostosis with predominant craniofacial involvement; is a Multiple congenital anomalies/dysmorphic syndrome-intellectual disability; is a Genetic multiple congenital anomalies/dysmorphic syndrome-intellectual disability
